Disease: Chordee
Species: Homo sapiens
Database: DisGeNET, all sources
UMLS: C0221182
Class: Congenital Abnormality

Score 0.1 to 0.3 (11):
- MYRF (myelin regulatory factor)
- TMEM258 (transmembrane protein 258)
- COX7B (cytochrome c oxidase subunit 7B)
- FGFR1 (fibroblast growth factor receptor 1)
- HCCS (holocytochrome c synthase)
- HOXA13 (homeobox A13)
- MAP3K1 (mitogen-activated protein kinase kinase kinase 1)
- POR (cytochrome p450 oxidoreductase)
- SRY (sex determining region Y)
- PTDSS1 (phosphatidylserine synthase 1)
- NDUFB11 (NADH:ubiquinone oxidoreductase subunit B11)
